SP in caudal perirhinal cortex
Homo sapiens, Harmonizome dataset Allen Brain Atlas Prenatal Human Brain Tissue Gene Expression Profiles

Set type: tissue
Association: gene-tissue associations by differential expression of gene across tissues
Measurement: gene expression by microarray

High expression (1642):
LMX1B, FAM151A, LYPD2, HCAR2, ARMCX1, FLG2, REM2, RBMY1A3P, LGALS9, PGC, ZNF529, TNS4, DKFZP434F142, EPG5, LDB3, LLGL2, LHFPL7, DNAJC5G, GRHL2, GUCY2C, LYRM7, FGF23, PCED1A, TAS2R20, ZNF197,
ZNF565, DEFB123, ABHD10, KCTD21, PAX7, LINS1, HMHB1, ZNF248, TPTE2P1, PILRA, LARP4B, GOLGA8EP, TSSC4, OR10J3, DCAF10, WFDC11, NKX2-5, LCE2C, LINC00421, ZNF674, TEX46, KRT12, LINC01140, OR10G9, CTSE,
DDX4, HAP1, DPP4, TRPA1, ZNF45, CLDN12, CLCN6, CLIP4, SMCR8, STXBP3, SULT1C3, C2orf69, ZC3HAV1L, IL36G, RXFP1, GP6, WDR5B, LOC100288560, XYLT1, BRINP3, CGAS, CITED2, ACOT6, CXorf58, PRAMEF12,
VEGFD, LCE3B, SLC5A8, ZNF583, MIDN, ADGRB3, ADAM20, QSOX2, EDEM3, GPRIN3, MC4R, TTC33, BARX1, SUMO4, ZNF627, DCK, RPRD1B, NCF1C, SH3BGRL2, USP32P2, ERCC2, ZNF154, CTDSPL2, OR8A1, LUZP4,
DDX20, AKNAD1, ZNF461, TAS2R45, LINC00663, OR51D1, ZNF431, KIAA1217, TLR2, LYSMD3, ZNF26, PCDHGB2, IL1RAPL2, IL17F, CASS4, OR4X2, GPR50, CYP2B6, LMBRD2, CCP110, KRT6C, HOXC11, LOC646976, GTF3C1, TMEM168,
RNF113B, NRDE2, FAM187B, GRWD1, APC, ZNF331, DIRC1, SLC8A3, COL11A2, DUOXA2, ZNF578, ZNF569, ZNF781, SPRY2, OR1J4, FLJ22184, SPMIP8, CCDC126, CTF1, C17orf107, UBR3, KRTAP5-8, EEF1B2, SCO1, TULP2,
ZNF10, ANKZF1, ZNF441, GHSR, CFAP97, PRR34, ABHD13, MBLAC2, XKR9, ABCA11P, CGB2, C10orf95, PRINS, JCHAIN, EPHX1, OR52W1, TFAMP1, CNNM4, PTBP2, DUSP9, YWHAEP5, EXOC8, OVOL3, ACBD3, CLDN4,
LNX2, NFATC2IP, ERMARD, INSR, POLE, ZNF99, CLK4, CXCL5, OR6C76, ZNF137P, ZC3H6, LMO3, CNEP1R1, ATF7IP, GALNT5, HCN4, RRP15, ZNF555, ESRP2, WDR75, TRAF4, SLC2A3P1, ZNF596, ZNF106, SEC22B,
IER3IP1, FLJ21408, OR2S2, OR13A1, C1QL3, SLC25A30, KIF12, GIP, CYP2D7, LINC00052, ZBTB21, COG3, CACNA1F, FBXW12, MAPK14, SLC16A4, POU5F2, FZD7, IFIT5, TMEM179, EDRF1, SLC35A3, ZNF285, LOC100287704, SCN3A,
TRMT1L, COL23A1, SPRED3, GDNF, BST1, PUS7L, SCRT1, OGT, P4HA3, APOL1, ZNF347, ZNF514, TCEANC, TCL6, KCNAB1, SEC24D, GPR150, EEF1A1P32, CELA3A, MDS2, BMP3, GPR37, KBTBD8, FKBP8, KPRP,
SPDYC, TRPC1, MYL2, GAPDHS, HORMAD2, HYCC1, VGF, TMCO2, AFDN-DT, CPLANE2, KISS1, TNFAIP3, KLK9, VENTXP1, ZNF146, RFC3, LRRC8B, CASR, POGLUT3, LRP12, RASGRP4, SYNPO, MTMR7, DLC1, CCDC186,
KRTAP11-1, TP53TG5, ZNF708, NCKAP1, SPDYA, GPR142, OR8H1, GPT, ATRNL1, OR5A2, NRIP2, CST6, LOC644794, YIPF5, MYMK, OR6M1, ZNF630, IVL, NR1I2, CLUHP3, ZMYND15, FAM110B, ARL17A, MAPK8IP3, KCNH4,
KRTAP10-6, TBC1D29P, C20orf144, ASPHD2, RNF138, FATE1, TRAM1L1, CUL2, MAFA, NEXMIF, GOLGA6C, LINC00158, ZNF28, ZNF70, LOC93622, CLVS1, TRIM8, PFKFB4, ANKRD33, CXCL1, EFR3B, MIR137HG, CCR7, KCNF1, EPOR,
DEFB114, C3orf80, BMP1, GIPR, OR11H12, RABGAP1, CYP2D6, ADGRG3, MED17, BIVM, CD274, HMGXB4, HLA-DOB, OR2M1P, OR52R1, SGPP1, LOC414300, ZACN, KDM4C, IGFBP3, TMED6, CARD14, SESN1, GNRH2, USP54,
ALOX12P2, OR52B4, CASQ2, RCOR1, MFSD2B, HSF2BP, GARIN1A, CSF2RB, LOC646670, UBE3A, NUDCD1, HECTD2, OSTM1, UBASH3B, PCOLCE2, FAM135A, ZNF510, FGF20, QNG1, LOC644762, ECT2L, GRHL3, ZNF614, TASOR, FLT3,
ACTR6, THPO, KLHL31, SLC19A2, LOC100133299, PIK3AP1, BBS5, SAMTOR, GPR119, CRCT1, VRK1, PRKCSH, NEB, UQCC4, SPEM1, AFG2B, LILRA1, TMEM209, SLURP1, SLC30A7, PDS5B, GAGE6, APPL1, DCLRE1A, TRA2A,
ZBTB41, GPR78, HTT, SLC51A, YWHAE, ZXDA, CSNK1A1L, ZNF223, SIGLEC6, TAF2, TMEM167B, ZNF826P, ZNF550, ZNF19, VN1R64P, LCN2, ZNF132, RNF19A, ZNF296, JAK2, ARHGAP42, RNF175, KCNJ4, CR2, CAPZA2,
PIK3R5, ZBTB22, CYP1A2, C2CD3, CYP4F8, PCARE, FTMT, SLC35F1, KCTD7, FLJ13224, LOC391322, DDX31, UNC13C, CD52, PFKFB2, ZNF560, SPMIP3, RXFP3, KCNT1, TMC3, CDK13, BTNL8, ZBTB12, CDR1, BROX,
SFTPA1, GAGE12J, TBC1D17, SCAND3, ABCA12, LINC01002, KLKB1, CD99P1, OR52H1, SNX4, OTOF, RCAN1, DKFZP586I1420, CPSF2, RINT1, OR11H6, BMPR2, LOC100132644, KCNA10, ZNF761, ADI1, ANKRD36C, LEFTY1, ZNF813, EXOC6,
NPR3, FLJ38576, SPATA19, EDC3, MCAT, ZNF304, SHOC2, EIF2S2, LOC441666, KCNQ1OT1, CCDC86, POLG2, MARCHF4, OR10V1, OR2Z1, GHRL, SLC23A3, DSC1, OR4D2, TMPPE, LARP1BP1, CASZ1, ZNF709, ZNF433, TPT1P13,
SAMD10, PRSS53, CASP16P, LOC643630, ZNF680, TMEM174, TMEM89, OTUD7A, ZNF879, RBBP7, TRMT61A, PJVK, KRTAP27-1, COL19A1, MAGEA8, AADACL4, RPS6KB1, PDE8B, ANKRA2, ZNF460, C4BPA, PDP1, ZNF407, FLJ42393, HTR2A,
MAFG-AS1, CTLA4, CCNP, TAF1A, SCAF1, B3GALT2, TARM1, RIPPLY2, LOC646870, SLC17A9, FEM1C, HDGFL2, LGALS2, KRTAP6-2, DNAJB9, TRAPPC13, BMS1P4, EME2, PTCH2, TXK, HCRTR2, NECAP1, PHLPP2, VSTM5, CNNM2,
ARMC8, SLC71A1, MARK1, ZFP28, KREMEN2, SOAT2, MST1, ZNF571, MUC17, BLOC1S6, PEX13, DOC2GP, LEF1-AS1, FOXD3, LOC442517, GABRB2, FUT9, IL5RA, PGPEP1L, TBATA, FBXW11, CD47, GRM2, ALDH1A2, BOK,
SMC6, TDRD3, TRIM40, TAP2, PHOX2A, SIRT5, PEX3, MFAP3, LGALSL, FAM218A, OR52E2, FER, GTF2A1, VPS26A, PTEN, FBXL17, KCNK7, SH3YL1, ADAM8, PRR25, FKBP5, REG1CP, ATP8B1, OR2AG2, C11orf58,
ACBD4, FLCN, GPR139, TMEM150B, ZBTB48, KRTAP21-1, IYD, FAM157A, EXD3, SPATA31D3, TSSK1B, IDO1, MAP2K7, GABRA6, LOC100130093, MRPS35, CCSAP, PKP4, DCTN4, TENT4B, ABCA10, AKAP5, LPAL2, RPS9, REN,
YIPF2, ZAR1L, KRTAP5-4, RAB5B, WDR70, KLHL15, ABCE1, AMZ1, WFDC10A, OR11A1, WDR89, RAX2, HPS4, HPS3, SPATA2L, RENBP, AJAP1, ZNF525, ASTE1, IL27, NXPE3, CORT, IL18BP, MED7, INO80E,
TAF5L, ENTREP2, CBFA2T3, SERTM1, PABPC1P2, DPY19L2, ZNF484, RARG, CNOT7, DDHD1, PARD6B, PRAMEF1, LCMT2, TAAR5, NFKBID, ALG6, FBXO28, APCDD1L, GJB7, EIF1AX, KRTAP19-2, WNT2B, KRT38, KLF11, SPATA6L,
DRP2, SP100, ATE1, TBX18, HECW2, TMEM161B, CYLC2, SLITRK5, LTA, F8, LINC02880, WHR1, LVRN, RIOK2, OR8D4, REL, FUT2, RHNO1, KBTBD13, XIAP, IL34, AKAP7, LOC100131943, SRPK1, DMGDH,
LYG1, C16orf90, CLCNKA, FOXB2, MYO1G, PCDH15, BCL9L, CCN5, TBK1, CTIF, CDC7, OR10G7, GMEB2, CYP2R1, C7orf25, MCMBP, SULF1, N4BP2L2, GRIK3, INO80D, RSL24D1P11, KLF1, ZNF222, PELI1, CHL1,
KLHL33, ZNF558, SYNPO2, STAMBPL1, SMIM1, TAS2R14, AFTPH, PDE1A, ZFP3, CYP2U1, CEACAM1, GJA9, CEP85L, LINC00545, ZNF812P, PGAP2, CCN2, FBXO48, CAMSAP1, PLA2G15, SLC25A36, HDAC10, ADGRF1, THAP2, RIF1,
TLR9, PI3, ZNF419, TBL1XR1, ZNF711, GSKIP, LRG1, FAM106A, LOC100132249, CABP2, DND1P1, NDEL1, FAM151B, ZNF615, ANKRD2, CHMP5, NEAT1, TMEM125, USP26, LOC100129104, PRPS2, SOS1, RNASE7, FAM110D, TCP11L2,
ZBED8, ARID4B, TAAR6, POLK, FOXO4, SOS2, ZNF415, CIITA, WRNIP1, STARD13, RBM18, NCK1, KRTAP4-5, HIF1A, PTPRCAP, GRIN2D, DHX36, SDAD1, LOC100287728, PKDCC, ZNF281, FAM76B, ARHGEF10, RASL11B, ZNF639,
MAGEC3, CD27-AS1, MOB4, VPS29, FAM47A, UBE2D1, DCP2, OTOP2, PFDN4, FLJ36848, LRRN4CL, FLJ38379, LINC00661, MARCHF5, LRRC74B, ATP11C, TNNT2, HOXA7, KLHL27, CCDC82, CCL22, RFLNB, PLPPR5, IBA57, NBEA,
TENT5B, OR8B3, OR10AD1, BARD1, ADH1A, SMG1P2, IFNAR2, EPC2, OSR1, KRTAP3-3, TRANK1, TBX10, HCCAT5, GAN, MAIP1, SACK1E, NXF3, FASTKD3, MGC39545, CLCN7, FBXW7, NKAIN2, XKRY, LCOR, NRAS,
RELCH, CAMLG, BHLHA15, LOC392352, ZNF230, MYH14, AQP8, SLF1, ULK3, PRKAB2, XK, LINC00615, GRIA2, PIEZO2, PERM1, YPLR6490, ANAPC4, ATP2B1, ZNF727, TMPRSS13, PVRIG, BPNT2, KLHL30, MAGEC1, GNB3,
PTGS2, IL16, MAFB, TRIM10, C2CD4A, MAP4K3, ZNF676, MIOS, SLC39A5, RGS17, KRTAP1-3, RSPH6A, HTR6, OR10W1, CES5A, LOC100128416, MORF4, FRS3, AP4S1, EOLA1-DT, ZSWIM3, SDK2, ZNF551, REG3G, VHRT,
ZNF354B, TPTE2P6, RAPH1, OR10K1, SMIM43, EP300, INHBE, TRIM72, FCMR, KSR2, ETS1, LOC100130285, HHLA2, KISS1R, MYSM1, TSPAN16, PPP3R1, LOC646517, PAK2, TMCO1, LINC00470, SPHK2, ELMOD3, TM9SF3, OSGEPL1,
MAS1, CDK8, CNOT9, PAEP, MYO3B, GUSB, FAM171A1, WDR17, AQP7P1, UBE2DNL, ZNF507, ZNF836, MST1P2, ZNF180, MFSD8, PLEKHF2, TET1, FRA10AC1, COL27A1, CRY1, NRSN1, ARMCX5, ZNF334, PWWP2A, ZNF227,
KBTBD7, FAM47C, HPS6, CLDN7, L2HGDH, NUDT12, IFNA4, VEZT, RTN4RL1, RAVER1, GDF9, RHBG, IQCB1, LRRC19, TBC1D10B, SENP6, ZC3H8, TET3, CTRC, CD226, MYNN, GFM2, ESM1, GRIA3, HDHD2,
EBI3, ADAM21, LINC01599, GPR157, NRXN1, CUL3, CD46, TMED2, HSPG2, UBA6, OR5F1, PRPF38B, MISP, ARTN, HSPA13, CNFN, TNFSF11, TTL, ADRB1, BRF1, ANP32A-IT1, KRTAP5-10, FLJ40288, OR3A3, POM121L1P,
AIRE, MUC3A, GPD1L, SSC5D, RPS27, ZNF12, NPFFR2, NDOR1, PSMA2, TASL, TUBA3E, ZFP1, KRT83, LOC100132147, GABPB1-IT1, FGF10, LOC100289026, CMPK1, RBP2, PTPRC, SMG1P5, SUPV3L1, CLDN2, BTN2A1, AFG2A,
CAND1, OR4D6, CTRB1, MYH3, FBXL4, LOC401131, RAB30, STAG3L2, HDX, NPTX1, LIG3, SWT1, TMEM234, PLCD3, SLC22A7, ZNF566, PRSS57, CES1, SBF2, SPPL2C, TSLIG3B, TAS2R19, TRARG1, MAN1A1, TBC1D23,
FAM107B, ZNRF2, ADAM7, OASL, ASB15, FAM76A, FBXL3, AKAP9, IL17C, CACNG7, SEPTIN14, TMEM169, LINC00479, KIR2DL4, LOC100128361, FAM81A, TNFAIP8, SST, ZNF845, MICAL2, MIMS1, RAB28, SLC29A2, DRD4, MIR205HG,
CD1B, SSTR5, KRT14, CEP295, THEMIS, DUSP11, RPRD1A, CSGALNACT2, CPLX3, GSPT1, TDRD12, GPR180, SCML4, LORICRIN, DNAJB4, ZNF625, GRK7, EFCAB7, MYRFL, CYP26C1, SRP9, NUP210L, ZFAND1, MAMDC4, HOMER1,
MET, CAVIN4, MED23, PTGER2, ZNF23, CNTNAP3P2, RTP2, R3HDML, KRTAP10-8, EFL1, FAM178B, ZNF181, ODAD1, ATMIN, LOC100131479, MFN1, DLG5, HRH2, BEND3P3, MLXIPL, KCNK6, COL6A6, TNP2, TNFRSF25, GEMIN2,
SGTB, DPYD, OR2J2, SLC6A18, ERO1B, LOC220077, LHX6, AXIN2, CLMN, LOC647030, NDST1, APIP, PPY2P, HOXD9, QRSL1, RPS18, TFAP2D, DMRT2, RPL26L1, OR8G2P, PPM1B, NUDT13, ZNF225, RSL24D1, PGBD3,
CD300LB, PRPF39, IAPP, LOC100288233, MBIP, ZNF273, OR8J3, PROM2, GPAT2, DNAH5, FFAR4, FAM90A27P, C9orf153, MTNR1A, TRPV6, PCDHB8, ZNF766, HIF3A, AQP10, PHF3, RWDD2A, SACK1B, WAS, TLE4, GOLGA5,
CCNC, ARL17B, MAL, PITX1, LOC728470, FOXC2, FABP1, DKFZP434A062, UBN2, PWARSN, ZNF362, ZNF92, FMR1, DIMT1, GPHB5, CSHL1, ASH1L-AS1, EGR3, MCHR2-AS1, KLHL1, SASS6, NPVF, DST, LOC730268, KLK14,
PRB3, WASF3, C20orf141, TSC22D2, CHM, RYR3, TMEM170B, FAM194C, WFDC21P, SRGAP2C, DOP1A, GRM5, UBTFL1, AADAT, CAPN5, PGK2, CCR9, SLC34A2, ARB2A, RGSL1, FMN2, USP37, MAMSTR, LOC100288908, GPR156,
C1D, LINC00115, PTPN4, SOX18, AGPS, SIM1, SLC30A9, SYNPR, ITIH3, LPA, GPR21, NOXRED1, LOC100132977, NUDT9P1, ZNF322P1, ZNF792, MYBPH, UTRN, SYCP3, AANAT, CSTL1, PAPPA2, ADAMTSL1, CXADRP3, SPATA32,
ABI3BP, ZDHHC19, ANKS1B, CD164L2, C4BPB, B3GNT2, ZNF283, NANOS1, PAPOLG, FRG2, KRT13, AGRP, GUCA2B, LIPN, PRAC1, KPLCE, NCR1, C1DP3, LOC729409, LINC01530, HDHD5-AS1, A4GNT, GOLT1B, TMEM64, DMD,
SLC39A14, TMEM14EP, PLK2, LINC02914, CSK, LCE2A, CGB5, MAN2A1, SPRR4, MINK1, MAF, GNPTAB, NR4A2, ANGPT4, MCFD2, SEC62, SEMG2, PRDM10, VPS37D, RAD18, DCST2, HEPACAM2, ANKRD36B, S1PR3, ZNF738,
NEK10, RPS16, DPP10, EDN2, MTHFD2L, KDM8, TMEM198, LOC100288315, ZNF765, NUTM2E, NPFFR1, OR51T1, RNF150, PROSER3, NAV3, KRTAP10-2, FUT8-AS1, ACVR1B, VN1R5, NYX, ARID4A, KRTAP9-8, HOXC5, NAXD, PATE2,
PKD2L1, DMWD, MARCHF7, RAB17, SLC44A5, ATP6V1E2, XCR1, CPNE6, PTMS, TET2, CMTM8, ZNF75D, PIGW, ZNF496, SCGB1A1, BBS10, TRNT1, RNF151, RPS4Y2, LCT, LCE1F, TOX4, COL12A1, TBCC, MAPK9,
TNNI3K, ZRANB2, P2RY4, POMC, AMZ2P1, TNFRSF10A, CCDC78, SYCP1, LOC344382, RBM46, PEX12, ETNK1, ZNF83, XKR4, OR2Y1, FCRL2, KLHDC2, WFDC12, ZNF791, KLK3, MGC2889, MAGEA1, MEIOC, PLEKHA5, HYCC2,
ZNF302, AMN1, ERC2-IT1, HIVEP3, GABRA1, GJD3, ZNF546, FADS6, OMP, SACK1F, SCGB2B2, ECHDC1, KRTAP9-2, KRT71, PRICKLE2, SLC25A44, TADA1, HTR7P1, ALX3, MTMR9, C10orf88, NFKB2, ORC5, METTL18, ZNF519,
SCNN1D, ZFP69, ARFGEF1, SLAIN2, ATL2, LRRC37A6P, CNPPD1, PRY2, DPRX, LOC646127, ISLR, ZNF658, EPHX4, PLLP, SERAC1, LEMD3, NGFR, FBXO22, NPY6RP, CLK1, SELPLG, HTR4, ATXN7, CDIPTOSP, CHML,
OR6W1P, MYBPC3, PARN, LYPD3, ORC4, WDR77, FAM217A, BLK, CNGB1, SH3RF3-AS1, SLC4A7, ZNF34, TRIM64EP, CALML5, SLC5A10, MRPL2, HNF1A, FOXJ2, CHPF2, WDR47, ELOVL5, ZNF43, MDM2, MYRF-AS1, FBXL5,
POU2AF2, PHAF1, SRRM5, EFCAB6, EVX2, ATXN10, AKAP10, TSNAX, SNRK, GALNT13, KRTAP19-7, PRRT2, CIB3, ODAM, CYP2F1, POU6F2, NEGR1, CSGALNACT1, STARD8, SOWAHA, SPATA7, CACNG2, ERCC6L2, HSPB6, MYOZ2,
BCL2L15, CRYGC, OBI1, HTR3B, PCNX4, CEP290, MSL3B, ZFP14, UBE2Q2, BICRA, DCUN1D3, EPB41L2, DCDC2B, LCN15, C1GALT1C1, KCNK1, OR5H1, SLC26A1, GZMM, ZBED8L, COMMD8, SLC30A10, OR52K2, SNX18, G2E3,
PTPRU, HBS1L, SLCO6A1, GRHL1, ZNF224, KIAA0319L, STAG3L1, MUCL1, ZNF844, PSD3, UPP2, LINC00242, NT5C3A, SLC6A17, SCRN3, ATP6V0A1, G6PC1, ASNSD1, ADAMTS5, NDUFB5, TMX3, RAB14, IKZF4, DNAJB14, CNOT8,
SPANXA1, HERPUD2, XRCC3, LTB4R, IGHG4, LOC727930, LRRTM4, OR51B5, SCUBE1, UBE2B, ATP2C1, SMCR5, RFESD, GAS8-AS1, ZNF518B, RPL13AP3, LENEP, SMIM13, CCDC70, KCTD18, EXOC4, TM9SF2, TRAPPC8, DYRK1B, PPP1R3D,
TAC3, IFITM5, BCL2L11, ABL1, ANKRD36BP2, GAS2, TTTY15, FCHO2, PDYN, BDNF-AS, SCGB3A2, NRP2, UBE2K, PIERCE2, SLC10A2, ADCY2, ALPL, CHORDC1, KCNG3, HMGA2, OTUD1, NEU3, BMP10, DRD1, SLC46A3,
PHC1, RAP1GAP2, TRIM61, ARG1, EIF1AY, ACSL4, KLRF1, CAB39, LCE1E, MCF2L, TSPAN1, GRIP2, UGT2A1, KRTAP10-3, SLC37A3, KHDRBS3, PRSS50, PPP3CA, DMRT1, LOC100128364, DEFB119, DEFB103B, WDPCP, LTB4R2, FAM138F,
PIGM, ZNF485, TSPYL1, ACP4, TPT1P8, CT47B1, RASD2, SH3BP1, SLC5A1, OR4M1, RHOT1, BIRC2, CYP1B1-AS1, ATG3, RPL13A, SCGB2A2, LYNX1, LRRC74BNL, IL4, YTHDC1, TNR, OR2T27, ARHGAP20, HNRNPH1, ZBTB8B,
VGLL2, SYCN, CTSF, HOXB6, CREBZF, TAS2R4, FYTTD1, WDR26, WFDC13, ATP2B2, SPANXD, GPR75, ZMYM2, LOC100128843, PRDX3, ABHD18, MTERF1
